GO term: negative regulation of cytoplasmic stress granule assembly
Species: Gallus gallus
Database: Gene Ontology annotations
Description: Any process that stops or decreases the rate, frequency or extent of cytoplasmic stress granule assembly, the aggregation, arrangement and bonding together of proteins and RNA molecules to form a cytoplasmic stress granule.
Identifier: GO:0062030
Parent terms: is a regulation of cytoplasmic stress granule assembly; is a negative regulation of organelle assembly
Regulates: negatively regulates cytoplasmic stress granule assembly
Aspect: biological process
Evidence codes: IBA biological aspect of ancestor; IEA electronic annotation; ISS sequence or structural similarity

Genes annotated directly (3):
- USP10 (ubiquitin specific peptidase 10): involved in, ISS
- A0A8V1AJI2: involved in, IBA
- G3BP1 (G3BP stress granule assembly factor 1): involved in, IEA
